Organism: Rattus norvegicus
Source: Gene Ontology annotations
Aspect: biological process
Evidence codes: IEA electronic annotation; IEP expression pattern; ISO sequence orthology

Genes annotated directly (6):
- Gclm (glutamate cysteine ligase, modifier subunit): involved in, IEP PMID:20466058
- Gclc (glutamate-cysteine ligase, catalytic subunit): involved in, IEP PMID:20466058
- Appl1 (adaptor protein, phosphotyrosine interacting with PH domain and leucine zipper 1): involved in, IEA; ISO
- Appl2 (adaptor protein, phosphotyrosine interacting with PH domain and leucine zipper 2): involved in, IEA; ISO
- Plau (plasminogen activator, urokinase): involved in, IEP PMID:19834131
- Casr (calcium-sensing receptor): involved in, IEP PMID:21088907

Genes annotated directly: involved in, ISO (6):
- Cripto (cripto, EGF-CFC family member)
- Hgf
- Lgmn (legumain)
- Vil1 (villin 1)
- Nrp1 (neuropilin 1)
- Bcar1 (BCAR1 scaffold protein, Cas family member)

Genes annotated directly: acts upstream of or within, ISO (7):
- Creb1 (cAMP responsive element binding protein 1)
- Crebbp (CREB binding lysine acetyltransferase)
- Gsk3b (glycogen synthase kinase 3 beta)
- Il10 (interleukin 10)
- Il6 (interleukin 6)
- Med1 (mediator complex subunit 1)
- Rela (RELA proto-oncogene, NF-kB subunit)

GO term: cellular response to hepatocyte growth factor stimulus
Any process that results in a change in state or activity of a cell (in terms of movement, secretion, enzyme production, gene expression, etc.) as a result of a hepatocyte growth factor stimulus.
Identifier: GO:0035729
Synonyms: cellular response to HGF stimulus
Parent terms: is a response to hepatocyte growth factor; is a cellular response to growth factor stimulus
